Transcription factor: MYSM1 (Myb like, SWIRM and MPN domains 1)
Species: Homo sapiens
Database: ChEA3 tissue library, adipose
Content: genes co-expressed with the factor in samples of this tissue

Co-expressed genes (300):
DDX17 ZNF33A NR2C2 CCDC186 SENP7 ZMYM6 ZNF326 NKTR ZDHHC21 PNISR RBM26 ZDHHC17 DMTF1 U2SURP OGT KDM7A TENM1 SMC5 CCNT2 SF3B1 CCDC39 ANGEL2 SRSF11 ITSN2 ZNF224
RNPC3 UACA ZMAT1 SENP6 CARF ARID4A TCERG1 PRP4K AGO4 CPSF6 YTHDC2 ABCA5 BCLAF1 MAP3K2 OGA ZRANB2 TASOR ZNF736 RFX3 LUC7L2 CD2AP KDM3A RGPD6 ZNF441 CEP57
DGKE N4BP2L2 TENT2 FNBP4 CREBRF ZC3H11A MBTD1 TRIM33 CCDC14 ZKSCAN8 KTN1 CEP95 ZNF507 CEP126 RSRC2 FCHO2 TARBP1 FHIP2A PELI2 CCDC191 DPP8 PCMTD1 XRN1 SFPQ ZBTB44
TACC1 ZNF655 BTAF1 ZFC3H1 ALG10B RBM25 ZNF84 CEP120 WSB1 COL25A1 SREK1 ARHGAP29 RELCH ZNF24 DENND11 PIKFYVE PPP4R1L CD46 RCOR3 PLEKHH2 DNAJB14 SCAF11 SESTD1 ALG13 AGTPBP1
PJA2 KLF3 RBBP6 NAA16 HECA USPL1 MFSD8 CNTRL PKN2 FBXL3 ELK4 REV1 ANAPC4 FAR1 DSC2 BNIP2 LRCH1 SLC25A36 RASA2 SYNJ1 WWP1 POLI PPM1A TMEM168 KLHDC1
TIA1 SLK CELF2 PCF11 CNOT6L CSDE1 ZNF107 NPHP3 FIGN TTC14 TRMT13 DPY19L2P1 KRIT1 NR1D2 ZNF700 SH3D19 RNF38 MASP2 IRAK4 NSD3 MAP4K3 ZNF662 THUMPD1 PAXBP1 EPB41L2
RNF180 ZNF721 RP11-488L18.4 DICER1 RIMKLB FSD1L EFCAB14 IKZF5 CCDC66 FBXO3 ATG14 ATOSA FOXJ3 TCF4 CEP162 SGK3 LUC7L3 USP48 LIFR EPS15 MIS18BP1 PDE6C NR2C1 ZNF621 ATP8A1
CRYZL1 SPAG9 ARHGAP19 CNTNAP3B UFL1 PEX1 ZNF25 FRA10AC1 YTHDC1 AKAP11 GOLGA6L5P MGAT4A MON2 G2E3 PRKAA1 MYO6 TBC1D15 SLC35A3 BRWD3 PPWD1 SEPSECS ITGA1 LRRC8C PTBP2 CEP135
TRMT10B PIAS1 PDS5B ZC3H7A PRPF38B LIMA1 METTL14 HNRNPH1 USP15 RRN3P1 SKAP2 THOC1 ABLIM1 GABPA KLHL3 SMAD4 CEP44 PRKAR1A FYRD1 GHR CFAP44 SAMD8 KANSL1L PREX2 TSSK4
DYNC1LI2 WAC KLF8 PTPN11 HYCC2 CPNE8 STX7 RP11-454L9.2 ARGLU1 IMPG1 MRTFB TAB2 CCDC82 SH3BGRL2 DDR2 CREBZF MARCHF1 EOGT SETD7 PCMTD2 MTF2 GOLGA4 DDX46 FAM13B DNM3
ZNF182 ATG2B LY75 UBXN4 MARCHF6 MBNL1 BICRAL GOLGA8N RNF19A SERINC1 MARF1 STRN BBIP1 TUBE1 ELOCP19 ADAT2 EEA1 FGL2 TEAD1 CRBN CCDC50 RGL4 RNF146 ZNF704 ZNF514
AHCTF1 AFDN ZNF354C FPGT-TNNI3K GATAD1 SELENOP MKLN1 ZNF292 PPP4R3B MYO5C KAT2B GSAP ZFP14 TNRC6A DLG1 ENPP4 FUBP1 NEK3 RABGAP1L CAST RBM39 PAFAH1B1 RESF1 KMT5B AC013461.1
